mitochondrial electron transport, ubiquinol to cytochrome c (GO:0006122)
Drosophila melanogaster, FlyEnrichr library GO Biological Process 2018

Set type: genes annotated to a Gene Ontology biological process

Genes (15):
UQCR-14L, Cyt-c1, UQCR-14, UQCR-6, UQCR-Q, RFeSP, UQCR-C2, Cyt-c-p, UQCR-11L, ox, UQCR-11, Cyt-c-d, Cyt-c1L, Coq8, UQCR-C1
